Organism: Homo sapiens
Source: Harmonizome dataset Pathway Commons Protein-Protein Interactions
Set type: interacting protein
Association: protein-protein associations from low-throughput or high-throughput protein-protein interaction data
Measurement: association by data aggregation

Genes (177):
SMAD2, VANGL1, TRIO, CTNNB1, DDB1, ARHGEF19, PTPN13, ATN1, EPHB2, PIP5K1C, ARRB1, RAP1A, FZD2, CTHRC1, WNT8A, WASL, APC, RASSF10, DOCK7, CSNK2A1, DCC, ROR2, WNT7A, RBX1, SMAD4,
CSNK1E, DVL3, TFDP1, PPP1CC, EFNB3, KCMF1, APBB1IP, ANXA7, GDI2, SCYL2, WNT7B, VAV2, RAC1, DOCK1, SERPINB4, RHOA, CXXC4, GSK3B, CSNK1G2, PRICKLE3, HECW1, CSNK2A2, WNT5B, WAS, NEDD4,
CCDC85C, DAAM1, RHOB, PI4K2A, CSNK1G1, LRP5, SDC4, WNT1, SIPA1, RBBP4, PPP1CA, WNT4, WWTR1, FZD5, CYLD, CPVL, NKD2, ITSN1, VANGL2, NCK1, PPP2R5D, RAP1B, GGCT, CDC42, AZGP1,
A2ML1, BRD7, FZD1, SMAD1, TIRAP, FZD4, LRP6, WNT11, HUWE1, CUL3, LRCH2, EFNB2, WNT9B, CCDC88C, FZD8, RASSF7, FZD10, CSNK2B, AXIN1, SMAD7, S100A7, FYN, S100A14, FZD6, PTOV1,
WNT16, WNT2, ITCH, EPHB4, WNT2B, KLHL12, TP53BP2, WNT10A, EPS8, CSNK1D, FZD3, WNT6, PLCG1, C1orf35, NTN1, USP9X, NKD1, SRRM2, SMR3B, HDHD2, CCDC85B, ARRB2, VAV1, SIRT1, PRICKLE1,
WNT9A, PDPK1, PPP1CB, G3BP1, WNT5A, PCBP1, AKT1, PIP5K1A, CSNK1G3, RASSF9, RHOC, CSTA, PXN, EFNB1, EZR, SMAD3, LRRK2, UBC, SRC, TCOF1, WNT3A, CTSD, WWOX, MCM7, WNT10B,
FZD7, PSMA3, PTK2, FZD9, SPRR2E, DYNLT1, DAB2, WNT3, CSNK1A1L, VAV3, CSNK1A1, NUMA1, EPHB1, EPHB3, SAPCD2, DVL2, PPP1R13B, WNT8B, USP13, SERPINB3, EPHB6, PARD3, ANXA1, PIP5K1B, FRAT1,
PITPNA, PPM1A

Set: DVL1
dishevelled segment polarity protein 1. DVL1, the human homolog of the Drosophila dishevelled gene (dsh) encodes a cytoplasmic phosphoprotein that regulates cell proliferation, acting as a transducer molecule for developmental processes, including segmentation and neuroblast specification. DVL1 is a candidate gene for neuroblastomatous transformation. The Schwartz-Jampel syndrome and Charcot-Marie-Tooth disease type 2A have been mapped to the same region as DVL1. The phenotypes of these diseases may be consistent with defects which might be expected from aberrant expression of a DVL gene during development. [provided by RefSeq, Jul 2008] (NCBI Entrez Gene Database, 1855)
Link: http://www.ncbi.nlm.nih.gov/gene/1855
